GO term: tRNA-intron lyase activity
Species: Macaca mulatta
Database: Gene Ontology annotations
Description: Catalysis of the reaction: pretRNA = a 3'-half-tRNA molecule with a 5'-OH end + a 5'-half-tRNA molecule with a 2',3'-cyclic phosphate end + an intron with a 2',3'-cyclic phosphate and a 5'-hydroxyl terminus.
Identifier: GO:0000213
Synonyms: tRNA-intron endonuclease activity; tRNA-intron endoribonuclease activity
Parent terms: is a RNA endonuclease activity; is a tRNA-specific ribonuclease activity; is a phosphorus-oxygen lyase activity
Aspect: molecular function
Evidence codes: IBA biological aspect of ancestor; IEA electronic annotation

Genes annotated directly (2):
- TSEN34 (tRNA splicing endonuclease subunit 34): enables, IEA | contributes to, IBA
- TSEN2 (tRNA splicing endonuclease subunit 2): enables, IEA; IBA
